Phenotype: obsolete decreased cilium motility in multiciliated cell
Species: Xenopus laevis
Database: Xenbase phenotype annotations
Identifier: XPO:0133500

Genes whose perturbation gives this phenotype (5):
- anks1a.L (ankyrin repeat and sterile alpha motif domain containing 1A L homeolog): morpholino injection PMID:33504787
- htt.L (huntingtin L homeolog): morpholino injection PMID:26192473
- htt.S (huntingtin S homeolog): morpholino injection PMID:26192473
- cfap144.L (cilia and flagella associated protein 144 L homeolog): morpholino injection PMID:30279523
- camsap3.L (calmodulin regulated spectrin associated protein family member 3 L homeolog): morpholino injection PMID:32482850
